microRNA set: hepatic immune response
Species: Homo sapiens
Database: miEAA, miRPathDB GO Biological process mature

microRNAs (3):
hsa-let-7a-5p, hsa-let-7c-5p, hsa-miR-451a
